Organism: Homo sapiens
Source: miEAA, miRTarBase mature

microRNAs (2):
hsa-let-7b-5p hsa-miR-34a-5p

microRNA set: ATG4B
